Gene list: aldo-keto reductase (nadp) activity
Species: Homo sapiens
Database: Harmonizome dataset GO Molecular Function Annotations 2015
Description: Catalysis of the reaction: an alcohol + NADP+ = an aldehyde or a ketone + NADPH + H+. (Gene Ontology, GO_0004033)
Link: http://amigo.geneontology.org/amigo/term/GO:0004033
Set type: molecular function

Genes (20):
- ADH4 (alcohol dehydrogenase 4 (class II), pi polypeptide)
- AKR1A1 (aldo-keto reductase family 1 member A1)
- AKR1B1 (aldo-keto reductase family 1 member B)
- AKR1B10 (aldo-keto reductase family 1 member B10)
- AKR1C1 (aldo-keto reductase family 1 member C1)
- AKR1C2 (aldo-keto reductase family 1 member C2)
- AKR1C3 (aldo-keto reductase family 1 member C3)
- AKR1C4 (aldo-keto reductase family 1 member C4)
- AKR7A2 (aldo-keto reductase family 7 member A2)
- AKR7A3 (aldo-keto reductase family 7 member A3)
- ALDH3A1 (aldehyde dehydrogenase 3 family member A1)
- CYB5A (cytochrome b5 type A)
- DHRS3 (dehydrogenase/reductase 3)
- KCNAB1 (potassium voltage-gated channel subfamily A regulatory beta subunit 1)
- KCNAB2 (potassium voltage-gated channel subfamily A regulatory beta subunit 2)
- MIOX (myo-inositol oxygenase)
- RDH10 (retinol dehydrogenase 10)
- RDH11 (retinol dehydrogenase 11)
- RDH8 (retinol dehydrogenase 8)
- SPR (sepiapterin reductase)
